Transcription factor: OTX1 (orthodenticle homeobox 1)
Species: Homo sapiens
Database: ChEA3 tissue library, prostate
Content: genes co-expressed with the factor in samples of this tissue

Co-expressed genes (300):
AC093162.5, ESPNL, SIX2, RP11-694I15.7, UCN, LYG1, ASPRV1, ADGRF3, CXCR2P1, FTOP1, RP11-111H13.1, ECEL1, TMEM81, CCR3, OXER1, RFX8, M1AP, VAX2, CLEC4F, AC006011.4, PJVK, GJC2, XXCOS-LUCA11.5, ANKRD53, CIMIP2C,
NLRC4, POMC, FAHD2CP, SNTG2, RPSAP18, OR7E91P, SLC23A3, HOXD1, GPR55, ABCG5, SNX25P1, CDK15, RPL15P3, MATN3, SNORC, ARHGEF33, NDUFAF4P3, RP11-401N16.2, RBM44, CAMKMT, MAP10, ZNF501, KLHDC8A, TMEM198, AC097359.2,
CMTM8, RP11-488L18.3, RP11-724O16.1, AC008074.5, TACR1, ARSF, HYAL1, ICOS, NONOP2, KCNK2, NRADDP, HOXD4, AC013264.1, CATSPERE, COLQ, SPATA31H1, HOXD3, RPL18AP7, FCF1P2, CCRL2, MRPS18AP1, MAP3K19, RP13-512J5.1, FCRLA, NHLH1,
AXDND1, GPR75-ASB3, SLAMF1, DRC1, ZMYND10, CTSE, CCR5, UBE2FP1, KRT8P15, MTND5P25, ZPBP2, MIX23P3, HMGB1P31, RP11-565J7.1, RUFY4, AC016700.6, GCKR, MED28P3, RP11-348H3.2, C2orf15, PRLH, DOK1, AL513523.1, AL513523.2, RP11-565P22.6,
SPINK8, AC105402.3, TNFAIP6, ZCWPW2, ST3GAL5, FMO3, AC006461.2, CRACDL, ERFE, CCR2, AC109829.1, DCLK3, RP11-349N19.2, FASLG, CTD-2248H3.1, DUSP5P1, RPSAP22, RP11-562I5.1, TMEM37, MFSD2B, RP11-365O16.5, CRYBA2, MTCO1P17, SLC6A1, LBX2,
C1orf105, PFN4, TMEM169, AC006994.3, TNN, AC110299.5, CHCHD2P5, AC073415.2, FAM78B, AC007279.2, KCNK12, LCE5A, AC108463.2, AC105402.2, CPO, ECEL1P2, MTATP6P26, AC011742.3, ACVR1C, SH2D1B, EMX1, AC097523.1, ZAP70, TMEM150A, RPL23AP36,
RP11-395P16.1, OR2W3, AP000705.8, MTND4P23, RDH8, MTND3P2, TMEM89, AC125238.3, SLC22A14, NAA80, DNAJC19P5, CCR1, AC094019.4, SYN2, DPPA2P2, RP11-690I21.1, RP11-287D1.3, RP5-1061H20.3, IL18RAP, HMGB1P3, RP11-290P14.2, NAA11, OR2L13, CD247, AC121251.1,
RGS18, PP2D1, SMARCE1P6, FUCA1P1, CROCC2, NXPH2, RP11-29H23.6, FAM228A, SPMIP3, RP11-456P18.2, MTCO1P21, MTND5P27, ANKRD39, CYS1, MTND5P24, RPSAP26, HMGB1P27, MTATP6P16, MTATP6P17, AC092798.2, CFAP65, MKRN2OS, AC140076.1, BOLA2P2, CHRND,
RXRG, NXNL1, MTND5P35, KLHDC8B, INKA1, HNRNPA1P59, RAB6D, RP11-1029M24.4, RP11-585F1.6, METAP1D, ASS1P2, MTND5P8, AC064836.3, PDCL3P6, PHB1P11, AC009060.2, MTCO2P16, RP11-195C7.3, AC074117.13, VIT, CTA-215D11.4, AGPS-DT, RP11-739N20.3, TPMTP2, ARPC3P2,
PREB, RP11-562I5.2, ATP5MC2P3, AC009336.19, DMRTC2, AC090958.1, CTA-253N17.1, GPA33, CD207, RP11-426K3.1, POLHP1, COX6CP14, KLHL30, CX3CR1, MTND4P11, RP11-479F13.1, AC013267.1, VSX1, HSD17B7P1, AC008280.1, HAPLN2, MTND4P26, IQCF1, KCNF1, AC073410.1,
AC090958.5, SPATA45, RP11-474G23.1, GAREM2, MPZ, CHST13, DUTP6, RPL39P18, GAL3ST2, PRRT3, MTCO3P17, RP4-612B18.3, ADCY10, MTATP6P13, MTCO2P17, ZC3H11B, LEFTY1, FAM194C, ABCG8, CCDC185, AC009303.3, HYAL3, PGAM1P4, RPL23AP24, BEST2,
RPL21P32, TRIM67, C1GALT1C1L, CIB4, RPSAP16, PPP2R2DP1, GS1-304P7.2, MTND5P18, CTLA4, CCR9, EEF1B2P7, FBLN7, AC090945.1, AC007283.4, LYG2, TSNAX-DISC1, PRSS42P, AC017028.1, DOK7, MAP6D1, CATSPERT, CYP4F60P, AC012512.1, AC005517.3, MTND5P28
